Organism: Homo sapiens
Source: Enrichr library Rummagene transcription factors
Set type: gene sets mined from supplementary tables of open-access papers
Resource: https://rummagene.com/

Genes (1503):
AASDH, ABCA5, ABCB10, ABCB7, ABCF2, ABCF2-H2BK1, ABCG2, ABHD11, ABHD2, ABHD8, ABRACL, ACADM, ACAT2, ACO2, ACOT8, ACSBG1, ACSL4, ACTR1A, ACTR1B, ACTRT3, ADAM28, ADAMTS16, ADAMTS4, ADAMTS5, ADAMTSL1,
ADAR, ADD3, ADO, ADRA1A, AHSA1, AJAP1, AJUBA, AK3, AKIRIN1, AKIRIN2, ALCAM, ALDH16A1, ALG9, ALKBH1, ALKBH7, ALPK3, AMIGO2, AMOT, AMOTL1, ANAPC4, ANGPT1, ANKMY2, ANKRD1, ANKRD49, ANKRD60,
ANO1, ANO8, ANP32A, ANP32B, ANP32CP, ANXA1, ANXA8, ANXA8L1, AP1G1, AP1S2, AP2A1, AP3B1, APEX2, APH1A, APLP2, APOA2, APOB, APOBEC3B, APOBEC3D, APOBEC3F, APOBEC3G, APOBEC3H, APOBR, APOM, AQP2,
AQP9, ARF3, ARF4, ARHGAP1, ARHGAP11A, ARHGAP19, ARID1B, ARID5B, ARIH1, ARL6, ARMC6, ARMCX1, ARX, ASAH1, ASB1, ASCC2, ASCL2, ASIC1, ASIC2, ASIC4, ASXL1, ATAD2, ATF4, ATG13, ATG4C,
ATP11C, ATP5IF1, ATP5PB, ATP6V1A, ATP6V1G1, ATP7B, AURKA, AVL9, AXIN2, B2M, B3GALT4, B4GALT6, BAG5, BAG6, BAMBI, BARX2, BCAR1, BCAS1, BCAT1, BCKDHA, BCL9, BCL9L, BCLAF1, BDH1, BEST3,
BFSP1, BHLHE22, BLCAP, BLZF1, BMP2, BMP5, BMP7, BMPR2, BNIP1, BRINP3, BRK1, BSCL2, BUB1B, BUB3, BZW2, C1QTNF6, C2CD2L, C8orf44-SGK3, CA14, CA2, CA4, CA8, CAAP1, CABLES1, CACHD1,
CACNA1A, CACNA2D1, CACNG8, CALB1, CALCA, CALCRL, CALD1, CALHM4, CALM2, CALR, CAND1, CAPZA2, CARS2, CASP9, CAV1, CAVIN3, CBX3, CBX5, CCDC12, CCDC174, CCDC198, CCDC54, CCDC6, CCDC93, CCL2,
CCN1, CCN2, CCNE2, CCP110, CCT6B, CCT7, CD82, CD99L2, CDC123, CDC14B, CDC14C, CDC16, CDC42EP4, CDC45, CDC7, CDH1, CDH2, CDH9, CDK14, CDK16, CDK17, CDK6, CDS2, CDX1, CDX2,
CDX4, CDYL, CEBPZ, CELF2, CEP20, CEP55, CEP85L, CEP95, CEPT1, CER1, CERKL, CETN3, CFAP298, CFAP36, CFAP68, CFC1, CFC1B, CFL1, CHCHD5, CHD2, CHM, CHN2, CHRNA1, CHRNE, CHST4,
CIAO2A, CIBAR1, CISD1, CITED2, CKS2, CLDN1, CLDN6, CLEC1B, CLEC7A, CLIC1, CLIC4, CLMP, CLN3, CLRN1, CNBP, CNMD, CNN2, CNN3, CNOT8, CNOT9, CNTNAP3, CNTNAP3B, CNTNAP3C, COA8, COG7,
COL12A1, COL4A5, COL4A6, COL7A1, COL8A1, COMMD3, COMMD7, COPE, COTL1, COX6A1, CPA5, CPS1, CPT1A, CRYBA2, CRYBA4, CRYBB1, CRYZ, CS, CSAD, CSMD3, CSNK1E, CSTF1, CSTF3, CTSL, CTSV,
CTTNBP2, CXADR, CYB5B, CYLD, CYP1B1, CYP24A1, CYP2R1, CYP2S1, DACH1, DARS2, DCAF11, DCAF13, DCAKD, DCLRE1C, DCTN5, DCUN1D5, DCX, DDA1, DDIAS, DDX17, DDX18, DDX20, DDX23, DDX39A, DDX41,
DDX49, DDX5, DESI2, DGAT2L6, DGKB, DHCR7, DHDDS, DHFR, DHFR2, DHRS3, DHX38, DIDO1, DKK1, DLGAP5, DLX1, DLX4, DLX5, DMRT1, DMRT3, DMXL1, DNAAF9, DNAJB14, DNAJC16, DNAJC2, DNAJC8,
DNAJC9, DNM2, DOCK5, DOK3, DPAGT1, DPCD, DPH6, DPM1, DPPA2, DPPA4, DPYSL2, DPYSL3, DRAM2, DSCC1, DTNA, DTX2, DUSP12, DUSP6, DVL2, DYM, E2F3, ECPAS, EDA2R, EEF1E1, EEF2,
EGLN3, EHBP1, EHD4, EIF2A, EIF2AK3, EIF3D, EIF3F, EIF4B, EIF4ENIF1, EIF4G2, EIPR1, ELL2, ELP6, EMC7, EMC9, EME1, EMX2, EN1, ENPEP, ENPP2, ENPP3, ENSA, ENTPD1, EOMES, EPHA1,
EPHA4, EPHA7, EPHB3, EPM2AIP1, EPS15L1, ERBB2, ERCC1, ERH, ESM1, ESX1, ETNK1, ETV3, ETV5, EVPL, EVX1, EXD2, EXOC4, EXOSC5, EXOSC9, EXPH5, EXTL2, F11R, FAM124A, FAM131B, FAM13C,
FAM180A, FAM20C, FANCA, FANCF, FANCL, FARSA, FAXDC2, FBLN1, FBXL14, FBXL17, FBXO31, FBXO40, FBXW11, FDPS, FEM1A, FEM1C, FERD3L, FERMT1, FEZ1, FEZF2, FGF1, FGF19, FGF2, FGF8, FGFR1,
FGFR2, FHIT, FKBP14, FKBP1B, FKBP7, FLI1, FMC1, FMC1-LUC7L2, FMO4, FOXA2, FOXB1, FOXC1, FOXD3, FOXG1, FOXJ1, FOXJ2, FOXN3, FOXO1, FOXO3, FRAT2, FRS2, FSTL5, FUS, FXR1, FXYD5,
FZD10, FZD2, FZD7, FZD8, GABRG3, GAD1, GAD2, GALK2, GALNT18, GALNT3, GANC, GART, GAS2L1, GATA3, GATA6, GATAD1, GBF1, GBX2, GCM2, GCNT2, GCSAM, GDE1, GDF3, GEMIN7, GGA1,
GJA1, GLA, GLG1, GLI3, GLIPR2, GLUD1, GLUD2, GNA13, GNA14, GNAI1, GNG10, GNG12, GNPTAB, GOLGA4, GOLIM4, GORASP2, GPAM, GPC4, GPC6, GPN1, GPR108, GPR31, GPRC6A, GRAMD2B, GRAP2,
GREB1, GRHL2, GRIPAP1, GRK3, GRM4, GRPEL2, GSC, GSK3A, GSPT2, GSTCD, GSTT2, GSTT2B, GTF2E1, GTF2H2, GTF2H2C, GTF2H2C_2, GTF3C4, GTPBP1, GTPBP3, GXYLT1, GYPC, H1-1, H1-3, H1-4, H1-5,
H2AC18, H2AC19, H2AC25, H2AC4, H2AC8, H2AJ, H2AX, H2AZ1, H2BC13, H2BC26, H2BC5, H3C13, H3C14, H3C15, H4C1, H4C11, H4C12, H4C13, H4C14, H4C15, H4C16, H4C2, H4C3, H4C4, H4C5,
H4C6, H4C8, H4C9, HAND1, HAND2, HAPSTR1, HAS2, HBE1, HBG1, HBG2, HBP1, HCFC1R1, HDAC11, HECTD2, HELLS, HESX1, HEXIM2, HEY2, HGD, HHAT, HHEX, HIGD2A, HIGD2B, HLA-DQA1, HLA-DQA2,
HLTF, HMBOX1, HMCN1, HMG20A, HNRNPA1, HNRNPA1L2, HNRNPA1L3, HNRNPA2B1, HNRNPH2, HNRNPUL1, HOXA1, HOXB1, HOXB13, HOXB3, HOXB5, HOXB6, HOXB9, HOXC4, HOXD1, HOXD11, HOXD12, HOXD13, HPSE2, HRG, HSCB,
HSD17B12, HSP90AA1, HSP90AA4P, HSPA4, HSPA5, HSPBAP1, HTR2B, ICMT, ID1, ID2, IDH3A, IER5L, IFIH1, IFT27, IFT52, IGDCC4, IGF2BP1, IGF2BP3, IGFBP2, IGFBP3, IGFLR1, IL1RAPL1, IL22RA2, IL2RG, ILF2,
ILF3, INF2, ING1, ING4, INHA, INO80C, INPP4A, INSM1, INTS12, INTS9, IPMK, IQCK, IQSEC2, IRX2, ISCU, ISL1, ISOC2, ITGB1, ITPRIP, IWS1, JADE1, JARID2, JOSD1, JPT1, JUN,
JUP, KANK1, KAT6A, KATNB1, KATNBL1, KCNH8, KCNJ1, KCNJ4, KCNMB2, KCNN2, KCTD15, KCTD2, KDELR3, KDM2A, KDM3A, KDR, KHDRBS1, KHSRP, KIAA1143, KIAA1217, KIF13A, KIF15, KIF16B, KIF26A, KIF9,
KITLG, KLF15, KLF17, KLF5, KLF6, KLF7, KLHL13, KLHL18, KLHL4, KLHL41, KLHL5, KNTC1, KPNA3, KRR1, KRT12, KRT18, KRTAP13-2, KRTAP13-4, KRTAP3-1, LAMA4, LARGE1, LARP7, LBP, LBX1, LCA5,
LCMT2, LCOR, LEF1, LEFTY1, LEFTY2, LEPROTL1, LETM2, LGI1, LHPP, LHX1, LHX2, LHX4, LHX5, LIM2, LIN37, LINGO1, LMCD1, LMO3, LONRF3, LRAT, LRFN3, LRFN5, LRIG3, LRP2, LRP3,
LRRC2, LRRC28, LRRC49, LRRN1, LRRTM3, LSM3, LSM5, LTBR, LY96, LYPD1, LYSMD1, LYVE1, MAB21L1, MAMDC2, MAN2C1, MAP1LC3B, MAP1LC3B2, MAP3K11, MAP3K12, MAPDA, MAPK14, MAPK8, MARCHF7, MARVELD2, MAT2B,
MBOAT2, MCC, MCTS1, MDH1, MDM2, ME3, MECOM, MED12, MED23, MED25, MEF2A, MEIS1, METTL8, MICA, MICB, MINDY2, MKKS, MKRN1, MKRN4P, MLH1, MLLT10, MMP10, MMP2, MMP9, MNDA,
MNX1, MOB3B, MOBP, MOCS3, MORF4L1, MORF4L2, MOV10, MPDZ, MPP4, MPV17L2, MPZL2, MRAP2, MRE11, MRPL27, MRPL37, MRPL51, MRPS16, MS4A4A, MS4A4E, MSC, MSH2, MSH5, MSL3, MTFR2, MTM1,
MTMR1, MUC15, MUS81, MYF5, MYF6, MYH2, MYL11, MYO3A, MYOD1, MZT2A, MZT2B, NAA30, NAA38, NAALAD2, NADSYN1, NANOG, NANOGP1, NANOGP8, NAP1L2, NBEAL1, NBR1, NCAPD2, NCOR1, NDUFA13, NDUFAF7,
NDUFB3, NDUFS2, NEBL, NEDD4L, NEDD9, NEGR1, NEK7, NEK8, NEMF, NEUROD1, NEUROG1, NFAT5, NFE2L3, NFIA, NFIX, NFKBIZ, NFS1, NIF3L1, NIP7, NKTR, NKX2-1, NKX2-2, NKX2-3, NME7, NMT1,
NMU, NOC3L, NODAL, NOL6, NOLC1, NOP16, NPAS2, NPAS3, NPR1, NPSR1, NR2E1, NR3C2, NR4A2, NR6A1, NRL, NSD3, NSMCE3, NSUN3, NT5C2, NUCKS1, NUDT5, NUP54, NUSAP1, NVL, OAZ2,
OBI1, OBSL1, ODAD2, ODF1, ODF2L, OGA, OIP5, OLFML2A, OLFML3, OLIG3, ONECUT1, ONECUT2, OR10K2, OR51I2, OR51M1, OR52A5, OR5A2, OR5AR1, ORC1, ORC6, OS9, OSBPL1A, OSGEP, OSR1, OSR2,
OTP, OTUB1, OTUD7B, OTX1, OXA1L, P4HA1, PAH, PALB2, PAPSS2, PARG, PARP8, PAX3, PAX6, PBDC1, PBX1, PCBP1, PCDH17, PCDH8, PCDHB1, PCDHGA1, PCLAF, PCNA, PCNX3, PCYT1B, PDCL,
PDE10A, PDF, PDHA2, PDHB, PDPN, PDX1, PEA15, PERP, PEX1, PEX2, PEX5L, PFKFB1, PGAP3, PHF21B, PHF23, PHF5A, PHF8, PHGDH, PHTF2, PHYHIP, PICALM, PIGL, PIH1D1, PIK3R2, PIM2,
PIP4P1, PIPOX, PITX2, PITX3, PKIB, PKIG, PKLR, PKMYT1, PLEKHA3, PLEKHA8, PLEKHA8P1, PLEKHF1, PLEKHG3, PLIN2, PLPP1, PMEL, PNISR, PNMA1, PODXL, POLL, POLR1A, POLR2J, POLR2J2, POLR2J3, POLR3D,
POLR3G, POU2F1, POU3F2, POU4F1, POU5F1, POU5F1B, PPARGC1A, PPFIBP1, PPIL3, PPP1R12B, PPP1R14D, PPP1R16B, PPP1R17, PPP1R2, PPP1R2B, PPP1R2P1, PPP2R1A, PPP2R1B, PPP2R3A, PPP2R3C, PPP2R5C, PRADC1, PRCP, PRDM13, PRDM14,
PREPL, PREX1, PREX2, PRNP, PRORP, PROX1, PRPF19, PRPF31, PRPF38A, PRPF39, PRR11, PRSS8, PSEN2, PSENEN, PSMA1, PSMB1, PSMB4, PSMB5, PSMC2, PSMD14, PSMD9, PSME3IP1, PTCD3, PTCH1, PTF1A,
PTGER2, PTGR3, PTGS2, PTHLH, PTN, PTPN1, PTPN2, PTPRF, PTPRJ, PWP1, PYGM, PYHIN1, R3HDM1, RAB15, RAB17, RAB25, RAB30, RAB38, RAB3D, RAB3GAP2, RAB5A, RAB5B, RABL3, RAD18, RAD23A,
RAD54B, RAD54L2, RAI1, RANBP10, RANGAP1, RAP1A, RAP1GDS1, RARB, RASA1, RASGRF2, RASIP1, RASL11B, RAX, RBBP4, RBFOX2, RBM14, RBM14-RBM4, RBM22, RBM24, RBM39, RBM4, RBM7, RBP1, RBPMS, RESF1,
REST, RETREG3, RFX1, RGS10, RGS20, RGS4, RGS9, RGSL1, RHCE, RHD, RIC8B, RIF1, RIPK1, RIPOR2, RIPOR3, RNASE6, RNF121, RNF144A, RNF17, RNF2, RNF24, RNF25, RNF31, ROMO1, ROR1,
RORB, RPL17, RPL21, RPL32, RPLP1, RPP25, RPRD1A, RPRM, RPS13, RPS18, RPS26, RPS26P11, RPS27A, RPS3A, RRAS, RRN3, RRN3P2, RRS1, RSPRY1, RSRC2, RTP4, RUMY1, RUMY2, RUMY3, RUMY4,
RUNX1T1, RWDD2B, RXRG, RYR3, S100A11, SALL1, SALL2, SALL3, SARAF, SART3, SASH1, SAT2, SATB2, SAV1, SAYSD1, SC5D, SCAF1, SCAF4, SCG5, SCGB3A2, SCNM1, SCNN1A, SDC4, SEC22B, SEC22C,
SEC24A, SECISBP2, SELENOP, SEMA3A, SEMA3C, SEMA4F, SENP2, SEPTIN6, SERINC3, SERP1, SERPINA1, SERPINB3, SERPINB4, SERPINH1, SESN3, SESTD1, SET, SETSIP, SF3B1, SF3B5, SFI1, SFRP1, SFRP2, SFT2D3, SGK1,
SGK3, SGMS1, SH3RF2, SHBG, SHC3, SHC4, SHLD2, SHROOM3, SIM1, SIM2, SIN3B, SIX1, SIX3, SKA2, SKIL, SLAIN2, SLC10A2, SLC13A1, SLC13A4, SLC15A2, SLC1A1, SLC24A2, SLC24A3, SLC25A32, SLC26A8,
SLC30A1, SLC30A7, SLC36A4, SLC39A9, SLC40A1, SLC44A1, SLC49A4, SLC4A1AP, SLC60A2, SLC7A11, SLC7A5, SLC9A2, SLCO4C1, SLIRP, SLITRK5, SLITRK6, SLX1A, SLX1B, SMAD3, SMARCAD1, SMDT1, SMG5, SMIM3, SMIM7, SMPDL3A,
SNRNP70, SNRPA, SNRPE, SNRPN, SNUPN, SNURF, SNX1, SOCS3, SOCS4, SON, SORBS1, SOX2, SOX5, SP2, SPACA1, SPAG17, SPAG6, SPAG9, SPARC, SPART, SPATA16, SPATA31E1, SPIC, SPIRE2, SPRED1,
SPRY1, SRPX2, SRSF4, SS18L2, SSBP2, SSBP3, SSH2, ST3GAL2, ST6GAL2, ST8SIA4, STAT3, STC1, STEAP2, STK11IP, STK36, STRA6, STRN, STXBP2, SUFU, SUGP2, SULF1, SUMO1, SUPT4H1, SUPT7L, SUSD1,
SYNPR, TAF12, TAF4B, TAF8, TAL1, TALDO1, TARBP2, TAS2R7, TBC1D10B, TBCC, TBK1, TBL1X, TBL1XR1, TBL1Y, TBP, TBX20, TBX5, TBXT, TCAF1, TCEAL8, TCEANC2, TCERG1, TCF7L1, TCF7L2, TCP11,
TDO2, TDRP, TERF1, TESK2, TFAP2C, TFB2M, TFPT, THAP1, THBS1, THBS2, THRB, TIA1, TIAL1, TIAM1, TIMM23, TIMM23B, TIMP4, TLCD1, TLE2, TLE3, TLX1, TMC1, TMED10, TMEM108, TMEM109,
TMEM123, TMEM135, TMEM160, TMEM170A, TMEM205, TMEM208, TMEM245, TMEM259, TMEM38A, TMEM43, TMEM59, TMEM60, TMEM63A, TMEM87A, TMIGD1, TMSB10, TNC, TNFAIP6, TNFRSF12A, TNPO1, TNRC6A, TOMM40L, TOP2A, TPCN2, TPTEP2-CSNK1E,
TPX2, TRAF7, TRAPPC12, TRIM16, TRIM16L, TRIM24, TRIM39, TRIM54, TRIM6, TRIP10, TRIP4, TRPC4AP, TRPM3, TSC22D1, TSC22D2, TSHZ1, TSKS, TSLIG1, TSNAXIP1, TSPAN6, TSSK6, TTC13, TTF1, TTF2, TUBG1,
TWIST1, TXNDC5, TXNL4B, TXNRD1, TYW3, U2AF1L4, UBALD1, UBALD2, UBAP2, UBC, UBE2D3, UBE2S, UBE2T, UBE2W, UBP1, UBQLN4, UBR5, UFD1, UFM1, UIMC1, UNC5D, UQCR10, URM1, USF1, USP10,
USP16, USP3, USP37, USP44, USP7, UTP14A, UTP14C, UTS2, UXS1, VAPB, VCAN, VCPKMT, VIM, VIPAS39, VLDLR, VOPP1, VPS35, VPS52, VRK2, VRK3, VRTN, VSX1, VWA5A, WARS1, WBP11,
WBP1L, WDCP, WDHD1, WDR20, WDR36, WDR49, WDR6, WDR62, WDR77, WDR81, WDTC1, WEE1, WNT3, WT1, WWTR1, XAB2, XCL1, XCL2, XK, XPC, YAF2, YAP1, YJU2, ZC2HC1A, ZCCHC12,
ZCCHC18, ZCCHC3, ZCRB1, ZDHHC14, ZEB2, ZFAND6, ZFHX3, ZFP36L1, ZFP42, ZIC1, ZIC2, ZIC3, ZIC4, ZIC5, ZIK1, ZNF112, ZNF174, ZNF185, ZNF202, ZNF217, ZNF235, ZNF281, ZNF286A, ZNF286B, ZNF296,
ZNF367, ZNF398, ZNF408, ZNF418, ZNF436, ZNF473, ZNF486, ZNF503, ZNF506, ZNF516, ZNF521, ZNF551, ZNF566, ZNF664, ZNF679, ZNF722, ZNF735, ZNF770, ZNG1A, ZNG1B, ZNG1C, ZNG1E, ZNG1F, ZNRF2, ZRANB3,
ZSCAN10, ZSCAN12, ZSWIM3

Gene list: PMC4149371-pone.0105180.s010.xls-NANOG-GENE NANOG
Study: PMC4149371
